# long chain 3-hydroxyacyl-CoA dehydrogenase deficiency

Organism: Homo sapiens
Source: GenCC gene-disease validity submissions

Genes (1):
- HADHA (hydroxyacyl-CoA dehydrogenase trifunctional multienzyme complex subunit alpha): definitive (autosomal recessive, ClinGen) PMID:7811722 PMID:8770876; strong (autosomal recessive, Labcorp Genetics (formerly Invitae)) PMID:609016 PMID:21103935; supportive (autosomal recessive, Orphanet); definitive (autosomal recessive, G2P) PMID:7811722; 2 more

Identifier: MONDO:0012173
